Set: SW 948
Species: Homo sapiens
Database: Harmonizome dataset Klijn et al., Nat. Biotechnol., 2015 Cell Line Gene CNV Profiles
Set type: cell line
Association: gene-cell line associations by copy number variation of gene across cell lines
Measurement: copy number variation by microarray

High copy number (1643):
MIR4499, LINC00330, GSX1, WASF3, USP12, RASL11A, SNORD102, SNORA27, RPL21, POLR1D, LINC00424, LNX2, SPATA13, C1QTNF9, SIAH3, GPR12, EEF1DP3, SPACA7, MCF2L-AS1, GJB2, CCDC70, TMEM272, NUFIP1, ST13P4, DHRS12,
SPATA13-AS1, WDFY2, LINC00540, DLEU7, MIR4703, FLT3, INTS6, INTS6-AS1, ENOX1, BASP1P1, SERP2, MIPEP, SMIM2-IT1, GJB6, TNFSF11, URAD, NRAD1, RAP2A, LINC00598, MBNL2, MIR4305, COG6, FRY-AS1, GPALPP1, KL,
PAN3, RNU6-82P, CDK8, PAN3-AS1, RUBCNL, LINC00563, ERICH6B, RNU6-68P, RGCC, COL4A2, RAB20, CBY2, SHISA2, COL4A2-AS1, STOML3, PROSER1, NHLRC3, LHFPL6, ESD, LCP1, HTR2A, FARP1, FRY, IRS2, MIR2276,
LRCH1, STK24, MIR5693, SERPINE3, RNF6, C13orf42, MIR5006, LINC00462, FAM216B, ANKRD10, PRECSIT, ANKRD10-IT1, PDX1, LINC00543, CDX2, ATP5F1EP2, LINC00332, LINC00548, DLEU7-AS1, COL4A1, PHF2P1, CNMD, SUGT1, PCDH8, OLFM4,
OBI1, TSC22D1, COG3, ZC3H13, GUCY1B2, RNASEH2B, RNASEH2B-AS1, EFNB2, TUBA3C, PCOTH, RNU6-52P, VWA8, CKAP2, VPS36, TPTE2P3, CPB2-AS1, CPB2, DNAJC15, LINC00442, CYSLTR2, C1QTNF9B, ARGLU1, ARGLU1-DT, LINC00443, HS6ST3,
TSC22D1-AS1, POU4F1, MIR759, LINC00421, FAM124A, ANKRD26P3, DOCK9, HNRNPA1L2, LACC1, EPSTI1, FNDC3A, CCDC122, MLNR, CDADC1, PCCA-AS1, GGACT, LOC100507654, HAR1A, TMTC4, HAR1B, OR7E37P, RNU6-57P, AKAP11, NALF1, LINC00331,
MIR3170, RNF113B, MIR1267, SLC10A2, ZIC2, MPHOSPH8, ZIC5, LINC00359, MYO16, DGKH, MCF2L, SLC15A1, MYO16-AS1, ANKRD20A9P, RNU6-76P, SH3BP4, LINC00408, RNU6-55P, POF1B, ZNF711, OXGR1, LKAAEAR1, OPRL1, RGS19, TCEA2,
NPBWR2, APOOL, NALCN-AS1, LINC00460, OBI1-AS1, NDUFA10, NHSL2, ATP11A, FGF14-IT1, MIR4501, METTL21EP, TPTE2, BIVM-ERCC5, BIVM, ERCC5, AGAP1, VWA8-AS1, STARD13, MIR623, FKSG29, RNU6-83P, HDAC4, UBE2DNL, TPP2, SATL1,
OR6B2, RPS26P11, MIR4666B, MIR663B, MIR4786, CAB39L, UBAC2, DAOA-AS1, STARD8, LINC00423, FGF14-AS2, LOC100506191, LOC654342, MAGEB10, FGF14, MIR1-1, MIR133A2, CRMA, GPR183, IL1RAPL1, RBM26-AS1, CLYBL, LINC00348, UBAC2-AS1, RBM26,
NDFIP2-AS1, GPR18, RTL5, NDFIP2, FLJ44635, NR0B1, MAGEB2, MAGEB3, MAGEB1, MAGEB4, LINC00402, DAOA, SCEL, POGLUT2, PHKA2-AS1, PHKA2, MGC16025, LOC150935, TDRD3, AGAP1-IT1, UGT1A3, DNAJB3P, METTL21C, CHM, MIR361,
MIR4441, MIR4440, MIR1321, GPC1, MIR2467, LOC100128563, LMO7, MIR4269, GAL3ST2, PP14571, MIR149, DCAF8L2, EFNB1, PPP4R3C, BTF3P11, GATA5, RAI2, MIR502, MIR501, MIR362, CLCN5, MIR500A, MIR500B, MIR660, MIR188,
MIR532, USP27X-DT, USP27X, PAGE4, BCOR, TNFSF13B, GBX2, ASB18, DRC11, LIG4, ABHD13, SH3KBP1, LINC00343, TEX30, LINC01281, KLF12, RIBC1, SMC1A, MAOA, ACKR3, FTHL17, SNED1, NHS, NALCN, LINC00347,
KCTD12, LRTM3, AKAP4, LOC100288208, LINC00381, LOC100129307, MIR3665, SLAIN1, LOC728208, ARX, PPEF1, RS1, HDLBP, PASK, MTERF4, DNER, XG, LMO7DN, LOC401040, PPP1R7, OTOS, ANO7, FBXO36, TRIP12, LOC200772,
SLC16A14, LOC100286922, UGT1A1, MROH2A, DIPK2B, CCNB3, ANKMY1, DUSP28, OR6B3, PRR21, COPS9, CRYL1, RNPEPL1, CAPN10, ASIC4, CHPF, MIR4705, EDNRB, EDNRB-AS1, MAGEB18, MAGEB6, MAGEB5, IQSEC2, LANCL3, ARL4C,
TSPAN7, SP140, MID1IP1, SCML1, SP110, OTC, RPGR, COMMD6, KDM5C, GLRA2, ING5, HJURP, SYTL5, H2AP, MIR548AJ2, SRPX, ARSD, MIR4768, ARSD-AS1, GYG2, SP140L, ARSH, TBC1D4, GGT8P, ARSL,
MIR3937, MIR1587, ZNF285CP, BORA, MID1, GPR82, GPR34, MSL3B, UCHL3, LOC729609, BCLAF3, MIR23C, EIF1AX, SCARNA9L, MAP7D2, RPS6KA3, XK, DYNLT3, CYBB, DOCK10, MIR4770, VCX3A, PTPN18, IMP4, VMA22,
KIF1A, FLJ43879, AQP12B, AQP12A, TWIST2, D2HGDH, SP100, LOC100287387, KCNJ13, GIGYF2, SNORC, MIR2681, GPR35, NGEF, DIS3L2, MIR1471, NPPC, EFHD1, LOC728763, COPS7B, PDE6D, MIR562, ARMC9, AGXT, TBL1X,
DGKK, SLC16A2, TEX44, PID1, NMUR1, PTMA, MIR1244-1, TSPYL2, GPR173, MAB21L4, LINC00446, PCCA, CTAGE11P, IRS1, LOC100505498, TRPM8, SEPTIN2, SCARNA5, INPP5D, ATG16L1, SCARNA6, ANOS1, ARL6IP6, PRPF40A, ABCB6,
B3GNT7, ATG9A, MIR4777, NEU2, ANKZF1, FARP2, SLC9A7, ALPP, ALPG, ECEL1P2, TEX41, TMEM198, MIR3132, LOC100134240, BEND2, FAM201B, THSD7B, OBSL1, SHROOM2, MIR548I4, SOX21, KIF5C, KRABD4, STK16, GLB1L,
TUBA4A, TUBA4B, MIR153-1, DNAJB2, PTPRN, AMELX, GEMIN8, MIR548AX, RESP18, MSL3, ARHGAP6, DDX53, GPR148, SPEG, POTEJ, FAR2P3, CFC1, CYP4F30P, ARSF, MZT1, NLGN4X, ACTR3BP2, DIS3, MIR4439, FAM9A,
FAM9B, HCCS, RNU6-79P, PIBF1, GMPPA, EGFL6, THAP4, NYAP2, RTP5, RHBDD1, HDX, GPR143, NEU4, RBBP8NL, PDCD1, LINC00471, HSD17B10, PJA1, LINC01107, ASB1, PTCHD1-AS, LOC646736, MIR5702, ADGRG2, POLA1,
RXFP2, MARCHF4, MIR221, MIR222, SNORD82, NUCLEOLIN, ZNF674-AS1, SNORA75, SNORD20, WWC3, CHST7, ZNF674, C2orf72, MLPH, CAB39, EIF4E2, ECEL1, ALPI, CHRND, COL4A4, TIGD1, CHRNG, MIR5001, PARD3B, FMNL2,
PRSS56, ATG4B, LOC93463, QTMAN, ITM2C, LOC151484, GPR55, MIR3133, STK25, ANKRD30BL, ATXN3L, LINC01203, GS1-600G8.3, REPS2, AMER3, ZEB2, UGT1A4, DES, AZFP, DNPEP, CBLL2, PHEX-AS1, PHEX, DTYMK, BOK,
PTCHD1, TRAPPC2, TCEANC, OFD1, RAB9A, PDK3, SCARNA23, LOC151121, TMSB4X, FAM9C, PRPS2, TLR8-AS1, TLR7, TLR8, GPM6B, AP1S2, PCYT1B, POTEI, FAR2P2, LOC646743, CYP4F62P, CFC1B, PRSS40A, ST6GAL2, SPP2,
DIRC3, EPC2, LOC151475, LOC100288814, LOC285095, CLCN4, SPATA3, LYPD6, MMADHC, NALF2, ACVR2A, COPS8, ZFAND2B, FAM168B, PLEKHB2, LRRFIP1, ARHGEF4, KLF7, PTH2R, PSMD1, VAV2, IFT54, LINC01963, HTR2B, FLJ32955,
XRCC5, RNU6-66P, AGFG1, MIR5703, COL4A3, SPAG16, RETREG2, FRMPD4, SGPP2, SMS, TNS1, SMPX, INHA, SPATA3-AS1, BMX, ACE2, CLTRN, ZRSR2, CA5B, INE2, CA5BP1, SUPT20HL2, SUPT20HL1, MGAT5, MAGEB17,
GRPR, RAMP1, LYPD6B, BOK-AS1, CNPPD1, NHEJ1, SLC23A3, WNT6, WNT10A, CRYBA2, MIR3131, CFAP65, CYP27A1, IHH, LOC100129175, FEV, LINC00608, PRKAG3, MIR375, CDK5R2, MXRA5, PRKX, EEF1B2, SNORA41, GCSHP3,
SNORD51, CMKLR2, NDUFS1, INO80D, LINC01546, SLC19A4P, LOC200726, ZDBF2, ADAM23, STK36, TTLL4, NCKAP5, HES6, MIR1-1HG, PER2, LOC643387, CASK, RAB6D, NMI, RBM43, SCLY, LOC654841, NRP2, FASTKD2, MIR3130-1,
MDH1B, MIR3130-2, ESPNL, STAM2, PIKFYVE, MIR1302-4, IDH1, IDH1-AS1, RAB17, CTLA4, KCNH7, SLC4A3, STK11IP, MIR2355, LOC151174, LINC01123, RUFY4, CXCR2P1, RGPD4-DT, RGPD4, RND3, MIR4267, MIR4436B2, MIR4436B1, CCDC138,
LIMS3-LOC440895, LIMS3, RGPD5, LOC440895, LOC100506563, KLF5, CD28, DACH2, CNTNAP5, COL6A3, UBE2F-SCLY, CCDC140, LOC440934, YY2, MBTPS2, CCL20, LINC01102, LOC100287010, CPO, FOXO1, GPR39, UBE2F, LINC01114, PANTR1, PNKD,
TMBIM1, GPBAR1, AAMP, ARPC2, LOC389906, LOC441528, LOC729162, CXCR1, CATIP, ZNF142, DYTN, MZT2B, LOC100653162, LOC389033, TUBA3E, RAB6C, RAB6C-AS1, SMPD4, FAR2P1, MED15P9, CCDC74B, POTEF, CREB1, SEPTIN10, RNF25,
BCS1L, METTL21A, MIR3679, ABCC4, SH3RF3, RPRM, POTEE, BARD1, MYO7B, LOC440910, MIR4438, CPS1, LOC100130451, CPS1-IT1, DNAPTP3, FN1, SGO2, GCA, FAP, IFIH1, GCG, SERPINE2, DPP4, SMARCAL1, LYPD1,
EDAR, MRPL44, HNMT, TMEM163, CYP27C1, ERFE, KLHL30, LOC100506922, ERCC3, MAP3K2, IWS1, PROC, MIR4783, GYPC, ICOS, PRLH, BIN1, RBM44, LOC100144595, RPL37A, LOC100507554, RANBP2, MIR4266, CXCR2, LOC729164,
MIR4268, CXCR4, RGPD3, PLGLA, SLC19A3, PLEKHM3, MIR4775, FZD5, CCNYL1, SPHKAP, DAW1, SOWAHC, ACOXL, MALL, LOC100289034, IGFBP2, C2orf80, IGFBP5, TNP1, CLASP1, OLFM1, EXOC6B, SLC4A10, POU3F3, NAA16,
VWC2L, MIR4265, SH3RF3-AS1, PAX3, MZT2A, CCDC74A, POTEKP, TUBA3D, LOC150776, MIR4784, SATB2, LINC01120, LOC401010, LOC100507460, TMEM169, NR4A2, LINC01191, LINC03124, PECR, ILKAP, SLC5A7, MFF, MOGAT1, LOC100507443, TBR1,
WDFY1, AP1S3, SCG2, FARSB, CRYGB, CRYGC, CRYGD, MREG, PSMD14, YY1P2, VWC2L-IT1, CRYGA, FZD7, LANCL1, GLI2, UNC80, SLC4A5, LINC00607, UXS1, RNU4ATAC, ECRG4, C2orf81, DCTN1, DCTN1-AS1, WDR54,
HMGA1P8, ACSL3, MIR296, MIR298, RTKN, ERMN, GALNT5, FAM133DP, UGT1A5, MIR5590, ACVR1C, EMX1, ACVR1, LIMS1, COL5A1, FBXO41, ZNF638-IT1, ZNF638, SMYD5, PRADC1, DYSF, KCTD18, SATB2-AS1, TANC1, BCL2L11, C2orf69,
TYW5, MAIP1, CCT7, LOC100499194, ACTR3, FIGN, LOC400997, CDRT15P3, SURF2, TANK, SURF4, STKLD1, ATP8A2, NXPH2, AOX1, LOC100652824, RPL7A, SURF1, SNORD36A, SNORD36C, SNORD36B, SNORD24, MED22, CYTIP, ABCA12,
LOC100506532, INO80B-WBP1, WBP1, MOGS, MRPL53, INO80B, SULT1C2, CCDC142, SULT1C3, SFXN5, RAB11FIP5, KCNE4, MYL1, IKZF2, MIR4776-2, MIR4776-1, NOTO, FCN1, IL1B, APLF, RXRA, FBXO48, IL1A, IL36A, IL36G,
RPE, SPOPL, TM4SF20, IL36B, LOC100128130, CASP8, MIR4435-2, MIR4435-2HG, FTCDNL1, SARDH, CTNNA2, SPATS2L, REXO4, TTC31, LBX2, PCGF1, LBX2-AS1, TTN-AS1, RBMS1, MIR4785, CDK15, ITGB6, DQX1, TLX2, AUP1,
LOXL3, HTRA2, SLC11A1, ALS2, CAMSAP1, DAPL1, SLC20A1, FLJ42351, NT5DC4, CKAP2L, TRAK2, DOK1, ANAPC1, MERTK, MIR4771-2, COL15A1, DBH, RGPD8, ZC3H8, ZC3H6, KANSL1L, ACADL, LIMS2, SULT1C5P, TFCP2L1,
GPR17, LOC63930, CCDC148, UPP2, MIR4669, BOLA3-DT, LINC01124, DDX18, SCN1A, SP5, IL1RN, IL37, DHRS9, PAIP2B, MIR219A2, MIR219B, PLA2R1, FCN2, URM1, LONRF2, WDSUB1, DBH-AS1, CASP10, CCDC148-AS1, ORC2,
CACFD1, FLACC1, ADAMTS13, FBLN7, CHST10, IL36RN, CERS6, STRADB, TET3, TTL, POLR1B, CHCHD5, MTHFD2, MPP4, M1AP, FASTKD1, MIR4774, TMEM87B, TMEM185B, KLHL41, BBS5, NCK2, PKP4, CD99, IL38,
RALB, TTN, RNU6-75P, NIFK-AS1, TSN, IER5L, NIFK, MOB1A, PSD4, HECW2, TTC21B-AS1, TTC21B, TGFA, LOC100506124, BOLA3, SPR, LRRTM1, ALMS1, FAM163B, PPIG, PMS1, PMPCA, BRD3, BRD3OS, LOC100130548,
LOC100652930, FXN, CFAP210, PHOSPHO2, NPEPL1, GAD1, B3GALT1, ABCB11, AMBP, DHRSX, FAM95A, SLC27A4, ENG, TLK1, LRP2, GORASP2, STK39, SCTR, PROM2, MRPS5, ZNF514, ZNF2, LOC100507201, PHOSPHO2-KLHL23, TPRKB,
ADAMTSL2, ADD2, SURF6, SLC2A6, TSLIG2, HYCC2, RABL2A, NIF3L1, PPIL3, TMEM182, SLC67A2, LOC100506473, CERS6-AS1, RPL23AP7, WASH2P, DDX11L2, MIR1302-3, FAM138B, NIBAN2, CATSPERT, TMEM237, EGR4, PRKACG, ERICH2, PLCL1,
SCN2A, GTF3C3, LOC401557, MRPS9, C1D, LINC01101, MYMK, MIR3689D2, MIR3689D1, MIR3689C, MIR3689B, MIR3689A, MIR3689F, MIR3689E, CCDC150, LOC100130452, CSRNP3, TMEM37, MIR2861, MIR3960, CDK9, DPP10-AS1, PCGEM1, NAT8, NAT8B,
POLE4, UBAC1, GALNT3, KLF9, REG1A, REG1CP, MIR4782, SLC35F5, EIF2AK3, PXDN, OSGEPL1, ORMDL1, PROKR1, KIF25-AS1, G6PC2, REG3A, KLHL23, SSB, METTL5, FHL2, STEAP3, GULP1, ANKRD44, HK2, CYP26B1,
COQ4, TRUB2, SWI5, CACNB4, CERCAM, ANKS6, DUSP11, SPC25, TEX261, RORB, KCNIP3, TGFBRAP1, PAX8, PIP5K1B, MAL, FAHD2A, DNAAF10, STXBP1, STAMBP, TMEM177, CFLAR, RMND5A, CFLAR-AS1, SLC9A2, SH2D3C,
NDUFB3, GNAQ, APBA1, PAX8-AS1, C2orf78, MAP4K4, CLK1, MBD5, NOSTRIN, RNU6-31P, BZW1, GALNT12, C2orf66, PGAP1, ZNF618, ANKRD53, INHBB, SCN3A, TRIM43B, REG3G, SLC38A11, CREG2, SEMA4F, GOLGA2, CABLES2,
LINC00410, ALMS1P1, MEIS1-AS3, PGM5, IL18RAP, MIR4772, GRB14, INPP5E, MARCO, FPGS, FOXD4L1, MIR4264, EN1, NTRK2, GKN1, TRIM43, MIR3911, CFAP221, NAGK, REG1B, CD8A, FIGLA, TXNDC9, EIF5B, LYG1,
MIR4532, MPHOSPH10, AFF3, MIR4778, MCEE, SPMIP9, TLE1, SNORA70F, COBLL1, PTAR1, CCDC93, ANKAR, DNAH6, SYT7, METTL8, ENTR1, SNRNP200, CIAO1, TMEM127, STARD7-AS1, STARD7, EPB41L5, DBI, UBR3, DIRC1,
C1QL2, LOC100132330, ZNG1B, MYO3B, ANKRD39, ANKRD23, SEMA4C, DNM1, MIR4436A, ANKRD36BP2, RNF103-CHMP3, TOR2A, NFU1, GFPT1, RPIA, TBC1D8, MIR561, DKFZP434A062, MEIS1, STK17B, NMS, REV1, CHMP3, RNF103, GPR45,
CFAP95, PNO1, PPP3R1, CFAP157, CFAP95-DT, DDX31, PTCD3, TMEM252, PDCL3, PTRH1, POLR1A, VAX2, GPSM1, IL18R1, TTC16, BARHL1, ACTG2, TJP2, TGFBR1, MIR4779, SNORD94, IMMT, MRPL35, ATP6V1B1, LOC643085,
SNORA36C, AAK1, LOC90784, PABIR1, OR7E91P, TUBGCP3, SEC16A, BMP10, KIF12, PGM5-AS1, CLEC4F, PAEP, RAPGEF1, KDM3A, RASEF, ABO, IL33R, OBP2B, PRUNE2, POMT1, SLC9A4, IL1R1, ANTXR1, LOC100506797, LOC285000,
PLEK, KIF25, INSIG2, ALG2, SEC61B, LRSAM1, SEMA4D, TMEM131, LOC100130100, IL36R, LINC01502, PIR, DAB2IP, ADRA2B, ASTL, DUSP2, DCAF17, SNORD62A, MIR199B, MIR3154, LINC00342, SNORD62B, OBP2A, ASNSD1, CNNM3,
SPATA31D5P, CRACDL, RFX8, SHC3, PALM2AKAP2, MIR5000, SPATA31D4, SPATA31D3, NRON, QSOX2, PRRC2B, PTPN4, LINC01104, NCAPH, ITPRIPL1, DGUOK, NPAS2, C2orf76, GNA14, WHRN, FAM178B, CNNM4, CNNM3-DT, MIR3127, CNOT11,
FUNDC2P2, RPL31, NACC2, AOX2P, TMEFF2, CD207, MSANTD3, RNF149, SNORD89, MIR5696, SUCLG1, UBQLN1, CD8B, ARHGAP25, LOC100129999, CARD9, KCNT1, RGS3, PPP1R26, ANKRD36C, PIERCE1, LCN1, LOC100128857, MRPS2, ESP33,
LMAN2L, MVB12B, LHX3, RBSG2, TMEM250, LINC00379, SNAPC4, DNLZ, IDNK, ATP12A, CERKL, LOC645949, CALCRL, C2orf92, ACTR1B, HOXD1, SPACA9, FLT1, GABBR2, EHMT1, LOC651337, SECISBP2, MIR602, PTCH1, ZAP70,
UCK1, TFPI, GKN2, AK8, LOC100507346, PPP1R26-AS1, GPAT2, FAHD2CP, CARD19, TACR1, PCA3, HAGLR, TSC1, FSIP2, LOC100506286, CCDC141, LINC01504, MSTN, MGAT4A, ENTREP1, RPL12, ETAA1, DYNC1I2, PSAT1, MIR3606,
SLC7A1, MIR18A, MIR92A1, MIR17, MIR20A, MIR19A, MIR17HG, MIR19B1, NINJ1, AKNA, TRPM3, MIR548AE1, AJM1, EDF1, MAMDC4, PHPT1, HOXD4, HOXD3, MIR10B, STX17, LOC494127, LINC00102, ZBTB34, MIR4479, GTF3C4,
SNORA65, TRAF2, LINC00092, PLPP7, PJVK, PLEKHA3, FKBP7, CEP78, RABL6, FER1L5, ASPRV1, ZBED1, NABP1, LOC100506123, MIR1246, CKS2, MIR3153, TRABD2A, ANKRD36B, MIR3126, PCSK5, ZNF79, GRIK5, C11orf40, TRIM14,
EVX2, LOC100507140, LINC01127, ERCC6L2-AS1, ERCC6L2, NEUROD1, VPS13A, C9orf43, COX5B, HOXD9, HOXD12, HOXD13, HOXD10, HOXD11, SLC25A12, SOHLH1, S1PR3, ERP44, PLPPR1, SESTD1, LOC100507073, AOPEP, HAT1, SMYD1, COL3A1,
DAPK1-IT1, FBXW5, GTF3C5, HOXD8, HOXD-AS2, FRMD3, MIR4780, CNRIP1, SLC40A1, REEP1, KANSL3, LCN10, PSMG4, LINC02872, FANCC, C8G, RALGDS, TTLL11, ANKRD20A8P, ANAPC1P1, SPATA31E1, MIR4292, ZNF385B, IL1R2, HIBCH,
SNORA17A, SNHG7, SNORA17B, NEMP2, MIR3074, MIR24-1, MIR27B, MIR23B, FABP1, CCDC180, ZBTB43, MFSD6, CTSL, WNK2, MIR1245A, MIR1245B, LCN6, GDA, MXD1, KRCC1, GFI1B, MIR548AW, NANS, CTSL3P, LOC100131131,
MIR1302-8, LOC100507384, MIR455, CAVIN2, C9orf163, ALAD, STX17-AS1, CYBRD1, UNC50, NCS1, SLC2A8, TSTD2, NCBP1, LOC442028, NOTCH1, SUSD3, GBGT1
